Gene set: lar
Species: Homo sapiens
Database: Harmonizome dataset GeneRIF Biological Term Annotations
Set type: biological term
Association: gene-biological term associations from literature-supported statements describing functions of genes
Measurement: association by literature curation

Genes (16):
- PDE4A (phosphodiesterase 4A)
- AIP (AHR interacting HSP90 co-chaperone)
- GLP1R (glucagon like peptide 1 receptor)
- CAMK2B (calcium/calmodulin dependent protein kinase II beta)
- PPFIA1 (PPFI scaffold protein A1)
- HBA1 (hemoglobin subunit alpha 1)
- PTPRS (protein tyrosine phosphatase receptor type S)
- CTNNB1 (catenin beta 1)
- PSEN1 (presenilin 1)
- LRRC4C (leucine rich repeat containing 4C)
- PTPRD (protein tyrosine phosphatase receptor type D)
- PTPRF (protein tyrosine phosphatase receptor type F)
- PPFIBP1 (PPFIB scaffold protein 1)
- TPT1 (tumor protein, translationally-controlled 1)
- GHRL (ghrelin and obestatin prepropeptide)
- NTNG1 (netrin G1)
